# non-membrane spanning protein tyrosine phosphatase activity

Organism: Schizosaccharomyces pombe
Source: Gene Ontology annotations
Aspect: molecular function
Evidence codes: IEA electronic annotation

Catalysis of the reaction: non-membrane spanning protein tyrosine phosphate + H2O = non-membrane spanning protein tyrosine + phosphate.

Genes annotated directly (1):
- stp1 (protein tyrosine phosphatase Stp1): enables, IEA

Identifier: GO:0004726
Parent terms: is a protein tyrosine phosphatase activity
